Gene set: otof
Organism: Homo sapiens
Source: Harmonizome dataset GeneRIF Biological Term Annotations
Set type: biological term
Association: gene-biological term associations from literature-supported statements describing functions of genes
Measurement: association by literature curation
otoferlin. Mutations in this gene are a cause of neurosensory nonsyndromic recessive deafness, DFNB9. The short form of the encoded protein has 3 C2 domains, a single carboxy-terminal transmembrane domain found also in the C. elegans spermatogenesis factor FER-1 and human dysferlin, while the long form has 6 C2 domains. The homology suggests that this protein may be involved in vesicle membrane fusion. Several transcript variants encoding multiple isoforms have been found for this gene. [provided by RefSeq, Jul 2008] (NCBI Entrez Gene Database, 9381)

Genes (2):
- PJVK (pejvakin)
- OTOF (otoferlin)
